GO term: 1-phosphatidylinositol binding
Species: Homo sapiens
Database: Gene Ontology annotations
Description: Binding to a phosphatidylinositol, a glycophospholipid with its sn-glycerol 3-phosphate residue is esterified to the 1-hydroxyl group of 1D-myo-inositol.
Identifier: GO:0005545
Parent terms: is a phospholipid binding
Aspect: molecular function
Evidence codes: IBA biological aspect of ancestor; IDA direct assay; IEA electronic annotation; IMP mutant phenotype; ISS sequence or structural similarity; TAS traceable author statement

Genes annotated directly (14):
- EEA1 (early endosome antigen 1): enables, IDA PMID:11256955; TAS PMID:9697774; IBA
- EPB41 (erythrocyte membrane protein band 4.1): enables, IDA PMID:16669616
- FRMPD2 (FERM and PDZ domain containing 2): enables, IDA PMID:19706687; IBA
- PICALM (phosphatidylinositol binding clathrin assembly protein): enables, IEA; ISS; IBA
- SCARB1 (scavenger receptor class B member 1): enables, TAS PMID:9211901
- SCIN (scinderin): enables, TAS PMID:11568009
- SNAP91 (synaptosome associated protein 91): enables, IEA; IBA
- SNX10 (sorting nexin 10): enables, IMP PMID:17012226
- SNX9 (sorting nexin 9): enables, IDA PMID:17948057
- WDFY1 (WD repeat and FYVE domain containing 1): enables, IDA PMID:11739631
- WDFY3 (WD repeat and FYVE domain containing 3): enables, IDA PMID:15292400
- ZFYVE1 (zinc finger FYVE-type containing 1): enables, IDA PMID:11256955; IBA
- ZFYVE16 (zinc finger FYVE-type containing 16): enables, IDA PMID:11546807; IEA
- ZFYVE9 (zinc finger FYVE-type containing 9): enables, IDA PMID:11877415; IEA

Shown not to apply (1):
- SESTD1 (SEC14 and spectrin domain containing 1): enables, IDA PMID:20164195
